# ATPase complex

Organism: Mus musculus
Source: Gene Ontology annotations
Aspect: cellular component
Evidence codes: IBA biological aspect of ancestor; IEA electronic annotation; IMP mutant phenotype; ISO sequence orthology; ISS sequence or structural similarity; NAS non-traceable author statement

A protein complex which is capable of ATPase activity.

Genes annotated directly (9):
- Afg2a (AFG2 AAA ATPase homolog A): part of, ISO
- Nsfl1c (NSFL1 (p97) cofactor (p47)): part of, IBA
- Ptpa (protein phosphatase 2 protein activator): part of, ISS; IEA; ISO
- Smarca1 (SNF2 related chromatin remodeling ATPase 1): part of, ISO
- Ubxn2a (UBX domain protein 2A): part of, IBA; IEA; ISO
- Ubxn2b (UBX domain protein 2B): part of, IBA; IEA; ISO
- Vcp (valosin containing protein): part of, IMP PMID:15740751; IEA; ISO
- Vps4a (vacuolar protein sorting 4A): part of, NAS PMID:19278657
- Vps4b (vacuolar protein sorting 4B): part of, NAS PMID:19278657

Genes annotated directly: part of, IEA; ISO (15):
Afg2b, Airim, Amfr, Bptf, Cinp, Derl1, Faf1, Myod1, Pex1, Pex26, Pex6, Plaa, Rbbp4, Rbbp7, Ubxn6

Further genes annotated to more specific terms (120):
- Actb (actin, beta)
- Actl6a (actin-like 6A)
- Actl6b (actin-like 6B)
- Actr5 (ARP5 actin-related protein 5)
- Actr6 (ARP6 actin-related protein 6)
- Actr8 (ARP8 actin-related protein 8)
- Anp32e (acidic nuclear phosphoprotein 32 family member E)
- Arid1a (AT-rich interaction domain 1A)
- Arid1b (AT-rich interaction domain 1B)
- Arid2 (AT-rich interaction domain 2)
- Atp6ap1 (ATPase, H+ transporting, lysosomal accessory protein 1)
- Atp6ap1l (ATPase, H+ transporting, lysosomal accessory protein 1-like)
- Atp6ap2 (ATPase, H+ transporting, lysosomal accessory protein 2)
- Atp6v0a1 (ATPase, H+ transporting, lysosomal V0 subunit A1)
- Atp6v0a2 (ATPase, H+ transporting, lysosomal V0 subunit A2)
- Atp6v0a4 (ATPase, H+ transporting, lysosomal V0 subunit A4)
- Atp6v0b (ATPase, H+ transporting, lysosomal V0 subunit B)
- Atp6v0c (ATPase, H+ transporting, lysosomal V0 subunit C)
- Atp6v0d1 (ATPase, H+ transporting, lysosomal V0 subunit D1)
- Atp6v0d2 (ATPase, H+ transporting, lysosomal V0 subunit D2)
- Atp6v0e (ATPase, H+ transporting, lysosomal V0 subunit E)
- Atp6v0e2 (ATPase, H+ transporting, lysosomal V0 subunit E2)
- Atp6v1a (ATPase, H+ transporting, lysosomal V1 subunit A)
- Atp6v1b1 (ATPase, H+ transporting, lysosomal V1 subunit B1)
- Atp6v1b2 (ATPase, H+ transporting, lysosomal V1 subunit B2)
- Atp6v1c1 (ATPase, H+ transporting, lysosomal V1 subunit C1)
- Atp6v1c2 (ATPase, H+ transporting, lysosomal V1 subunit C2)
- Atp6v1d (ATPase, H+ transporting, lysosomal V1 subunit D)
- Atp6v1e1 (ATPase, H+ transporting, lysosomal V1 subunit E1)
- Atp6v1e2 (ATPase, H+ transporting, lysosomal V1 subunit E2)
- Atp6v1f (ATPase, H+ transporting, lysosomal V1 subunit F)
- Atp6v1g1 (ATPase, H+ transporting, lysosomal V1 subunit G1)
- Atp6v1g2 (ATPase, H+ transporting, lysosomal V1 subunit G2)
- Atp6v1g3 (ATPase, H+ transporting, lysosomal V1 subunit G3)
- Atp6v1h (ATPase, H+ transporting, lysosomal V1 subunit H)
- Bacc1 (BPTF associated chromatin complex component 1)
- Baz1a (bromodomain adjacent to zinc finger domain 1A)
- Baz1b (bromodomain adjacent to zinc finger domain, 1B)
- Baz2a (bromodomain adjacent to zinc finger domain, 2A)
- Bcl11a (BCL11 transcription factor A)
- Bcl11b (B cell leukemia/lymphoma 11B)
- Bcl7a (B cell CLL/lymphoma 7A)
- Bcl7b (B cell CLL/lymphoma 7B)
- Bcl7c (B cell CLL/lymphoma 7C)
- Bicra (BRD4 interacting chromatin remodeling complex associated protein)
- Bicral (BRD4 interacting chromatin remodeling complex associated protein like)
- Brd7 (bromodomain containing 7)
- Brd8 (bromodomain containing 8)
- Brd9 (bromodomain containing 9)
- Cdk2ap1 (cyclin dependent kinase 2 associated protein 1)
- Cdk2ap2 (cyclin dependent kinase 2 associated protein 2)
- Cecr2 (CECR2, histone acetyl-lysine reader)
- Cfdp1 (craniofacial development protein 1)
- Chd3 (chromodomain helicase DNA binding protein 3)
- Chd4 (chromodomain helicase DNA binding protein 4)
- Chd5 (chromodomain helicase DNA binding protein 5)
- Chrac1 (chromatin accessibility complex 1)
- Ddx21 (DExD box helicase 21)
- Dek (DEK proto-oncogene)
- Dmap1 (DNA methyltransferase 1-associated protein 1)
- Dpf1 (double PHD fingers 1)
- Dpf2 (double PHD fingers 2)
- Dpf3 (double PHD fingers 3)
- Ep400 (E1A binding protein p400)
- Ercc6 (excision repair cross-complementing rodent repair deficiency, complementation group 6)
- Gatad2a (GATA zinc finger domain containing 2A)
- Gatad2b (GATA zinc finger domain containing 2B)
- Gon4l (gon-4 like)
- Hdac1 (histone deacetylase 1)
- Hdac2 (histone deacetylase 2)
- Hmgxb4 (HMG box domain containing 4)
- Ing3 (inhibitor of growth family, member 3)
- Ino80 (INO80 complex subunit)
- Ino80b (INO80 complex subunit B)
- Ino80c (INO80 complex subunit C)
- Ino80d (INO80 complex subunit D)
- Ino80e (INO80 complex subunit E)
- Kat5 (K(lysine) acetyltransferase 5)
- Luzp1 (leucine zipper protein 1)
- Mbd2 (methyl-CpG binding domain protein 2)
- Mbd3 (methyl-CpG binding domain protein 3)
- Mcrs1 (microspherule protein 1)
- Mta1 (metastasis associated 1)
- Mta2 (metastasis-associated gene family, member 2)
- Mta3 (metastasis associated 3)
- Mybbp1a (MYB binding protein (P160) 1a)
- Myo1c (myosin IC)
- Nfrkb (nuclear factor related to kappa B binding protein)
- Pbrm1 (polybromo 1)
- Phf10 (PHD finger protein 10)
- Pole3 (polymerase (DNA directed), epsilon 3 (p17 subunit))
- Rnasek (ribonuclease, RNase K)
- Rsf1 (remodeling and spacing factor 1)
- Ruvbl1 (RuvB-like AAA ATPase 1)
- Ruvbl2 (RuvB-like AAA ATPase 2)
- Sall1 (spalt like transcription factor 1)
- Sf3b1 (splicing factor 3b, subunit 1)
- Smarca2 (SWI/SNF related BAF chromatin remodeling complex subunit ATPase 2)
- Smarca4 (SWI/SNF related, matrix associated, actin dependent regulator of chromatin, subfamily a, member 4)
- Smarca5 (SNF2 related chromatin remodeling ATPase 5)
- Smarcb1 (SWI/SNF related BAF chromatin remodeling complex subunit B1)
- Smarcc1 (SWI/SNF related BAF chromatin remodeling complex subunit C1)
- Smarcc2 (SWI/SNF related BAF chromatin remodeling complex subunit C2)
- Smarcd1 (SWI/SNF related BAF chromatin remodeling complex subunit D1)
- Smarcd2 (SWI/SNF related BAF chromatin remodeling complex subunit D2)
- Smarcd3 (SWI/SNF related BAF chromatin remodeling complex subunit D3)
- Smarce1 (SWI/SNF related BAF chromatin remodeling complex subunit E1)
- Spaar (small regulatory polypeptide of amino acid response)
- Srcap (Snf2-related CREBBP activator protein)
- Ss18 (SS18, subunit of BAF chromatin remodeling complex)
- Ss18l1 (SS18, nBAF chromatin remodeling complex subunit like 1)
- Tcirg1 (T cell, immune regulator 1, ATPase, H+ transporting, lysosomal V0 protein A3)
- Tfpt (TCF3 (E2A) fusion partner)
- Trrap (transformation/transcription domain-associated protein)
- Uchl5 (ubiquitin carboxyl-terminal esterase L5)
- Vma12 (vacuolar ATPase assembly factor VMA12)
- Vma22 (vacuolar ATPase assembly factor VMA22)
- Vps72 (vacuolar protein sorting 72)
- Yy1 (YY1 transcription factor)
- Znhit1 (zinc finger, HIT domain containing 1)

Identifier: GO:1904949
Parent terms: is a catalytic complex
Child terms with annotated genes: proton-transporting V-type ATPase complex (30); SWI/SNF superfamily-type complex (94)
